Organism: Homo sapiens
Source: ChEA3 tissue library, colon
Content: genes co-expressed with the factor in samples of this tissue

Co-expressed genes (300):
ASTL, SERPINB9, GADD45B, CD83, GATA2, NR4A2, DUSP2, EGR2, ABL2, SH2B3, LRRC8C, NR4A3, TULP2, LATS2, NXF1, PDGFB, C17orf107, SOX17, GLA, RIPOR1, ITPRIP, LRRC32, DYRK3, CCN1, GPR183,
KLHL15, ZNF331, LRRC8A, HEY1, IFFO2, NFKBIA, AC255361.1, PPP1R15A, ARHGAP31, TAMALIN, TTC21A, HSPA1L, SOX18, NOCT, CBX4, DNAJA1, TTYH2, CREM, TNFAIP3, KDM6B, CLEC4F, PDLIM1P4, OR52J1P, PFKFB3, ZFP36,
PRMT9, CCL3L1, GPR137B, CAVIN1, RFPL4AL1, SLC25A44, RPL32P1, WDR47, SPHK1, FTH1P15, BHLHE40, FCER1A, SLC43A3, CD93, OPN1MW3, RIPK2, UAP1L1, SCN4B, ASAP1, RGCC, CSRNP1, FOXC2, A4GALT, DNAI2, FLT3,
PLEKHG2, NFKB1, MRPL37P1, RP11-456P18.2, PNP, RAPGEF1, RP11-254B13.4, PER1, TUBB2BP1, KIF17, JARID2, RP11-460E7.8, PLK3, PI4K2A, LRRC37A15P, PLXND1, RP13-228J13.8, HTR7P1, NCKAP5L, SEMA6B, THBD, UVRAG, SEMA3G, NFKBIE, NONOP2,
CH17-8C20.5, SEC14L1, PMAIP1, NPBWR1, EGR3, ANKRD1, FLT1, PLAUR, GPR3, BCL6B, RP11-34E5.4, MAPK11, KLF3P1, EIF4A3, AC010733.5, NFIL3, PSMD8P1, OR2T7, LAMP3, LDLRAD3, CTD-2319I12.10, ELOF1, RP11-298A10.1, TNFSF9, MYLK2,
USP36, ZNF335, GADD45A, RELT, ENG, AC024937.2, GS1-184P14.2, GNA12, PRDM1, ADGRF5, IQCJ-SCHIP1, RP11-638I2.10, ERG, RP11-727F15.14, MRPL50P2, ICAM1, ETV3, CHSY1, BICD1P1, OTUD1, FSCN1, MRC1, IRAK2, QRSL1P3, MAP1LC3B,
TMEM88, IER5, ANXA5, KCTD9P1, SLC12A4, HLA-DPA2, HMGA1P1, ZSWIM6, GZF1, SOX7, PHACTR1, GPR156, KBTBD8, CNTNAP1, GNAI2, PALM2AKAP2, MYCT1, FCGR2C, CCDC88A, TDRD10, KANK3, SGK1, RBBP6, PRCP, IGHEP2,
SH3BP5, DIPK2B, ADGRL4, OR4D2, CD80, DEGS1, TNFRSF10D, THSD1, CBARP, HIVEP3, PXDC1, CNGA4, RPL13AP5, ERF, RASIP1, CLEC14A, CDK17, MMRN2, CITED2, NANOS2, TBC1D9, GPR4, FAM43A, FAM180B, MRGPRX3,
PAF1, ZBTB46, IER3, HLA-DRB9, PTPRE, RP11-22N12.2, TMEM255B, PHACTR2P1, TGIF2-RAB5IF, KRTAP4-2, NANOGP4, CXCR4, UBTD1, HSPH1, CCL3, TUBB2A, NKRF, ITGA5, IL1B, RP13-228J13.6, MSANTD3, SIRT1, TIPARP, HSP90AB2P, CPNE9,
DLX2, VAT1, HNRNPUP1, GPR75, C8orf58, MCAM, EGFL7, CFAP144P1, SPACDR, SPATA31H1, SH3PXD2B, SH3TC1, PDE4A, MPEG1, C10orf71, MTCYBP3, RLF, BEND3P2, TAF3, CCL3L3, CDH5, ECSCR, ZNF597, TUBB6, BAG3,
ROBO4, EIF4E1B, SMCR8, CYB5R3, PODXL, NUAK1, HYAL2, PCDH12, ESAM, SERTAD2, HIPK4, NLRP3, SSX5, CNN3, TPST1, MFRP, PORCN, SELENON, ANXA2, RP11-95M15.2, CCL22, ZNF415P1, FMNL3, HOMER3, MRGPRX4,
NRN1, RP11-925D8.3, HMGN2P15, KCNS1, CBL, SASH1, RPS26P21, FGD5, DXO, CDK2AP1, ADCY4, PEA15, NPIPB6, MCTP1, EDN1, PRX, ZDHHC14, SUFU, TEX14, SCARF1, MYLIP, RPS16P5, CHRNA10, UCP3, KLF11

Transcription factor: SNAI1 (snail family transcriptional repressor 1)
